positive regulation of mismatch repair
Homo sapiens, Gene Ontology annotations

Any process that activates or increases the frequency, rate or extent of mismatch repair.

Identifier: GO:0032425
Synonyms: up regulation of mismatch repair; up-regulation of mismatch repair; upregulation of mismatch repair
Parent terms: is a regulation of mismatch repair; is a positive regulation of DNA repair
Regulates: positively regulates mismatch repair
Aspect: biological process
Evidence codes: IDA direct assay

Genes annotated directly (3):
- HMGB1 (high mobility group box 1): involved in, IDA PMID:15014079
- HDAC10 (histone deacetylase 10): involved in, IDA PMID:26221039
- PRKCG (protein kinase C gamma): involved in, IDA PMID:15808853
